Gene set: meniscal
Species: Homo sapiens
Database: Harmonizome dataset GeneRIF Biological Term Annotations
Set type: biological term
Association: gene-biological term associations from literature-supported statements describing functions of genes
Measurement: association by literature curation

Genes (9):
- PTGES (prostaglandin E synthase)
- GM2A (ganglioside GM2 activator)
- CCL21 (C-C motif chemokine ligand 21)
- PTGS2 (prostaglandin-endoperoxide synthase 2)
- APOA1 (apolipoprotein A1)
- IGF1 (insulin like growth factor 1)
- IHH (Indian hedgehog signaling molecule)
- CILP2 (cartilage intermediate layer protein 2)
- COL2A1 (collagen type II alpha 1 chain)
